amlodipine pharmacodynamics pathway
Rattus norvegicus, Rat Genome Database Pathway Ontology annotations

The pathway of amlodipine-target interaction and of the biochemical or  physiological responses to drug. Amlodipine, a calcium channel blocker is used to lower blood pressure. Genetic variations can cause differences in the response of the organism to the drug.

Identifier: PW:0001661
Parent terms: is a amlodipine drug pathway
Evidence codes: ISO sequence orthology

Genes annotated directly: ISO from SMPDB (59):
- Abcc8 (ATP binding cassette subfamily C member 8)
- Abcc9 (ATP binding cassette subfamily C member 9)
- Adrb1 (adrenoceptor beta 1)
- Agtr1a (angiotensin II receptor, type 1a)
- Atp1a1 (ATPase Na+/K+ transporting subunit alpha 1)
- Atp1a2 (ATPase Na+/K+ transporting subunit alpha 2)
- Atp1a3 (ATPase Na+/K+ transporting subunit alpha 3)
- Atp1a4 (ATPase Na+/K+ transporting subunit alpha 4)
- Atp1b1 (ATPase Na+/K+ transporting subunit beta 1)
- Atp1b2 (ATPase Na+/K+ transporting subunit beta 2)
- Atp1b3 (ATPase Na+/K+ transporting subunit beta 3)
- Atp1b4 (ATPase Na+/K+ transporting family member beta 4)
- Atp2a2 (ATPase sarcoplasmic/endoplasmic reticulum Ca2+ transporting 2)
- Cacna1c (calcium voltage-gated channel subunit alpha1 C)
- Cacna1g (calcium voltage-gated channel subunit alpha1 G)
- Cacna1h (calcium voltage-gated channel subunit alpha1 H)
- Cacna2d2 (calcium voltage-gated channel auxiliary subunit alpha2delta 2)
- Cacnb1 (calcium voltage-gated channel auxiliary subunit beta 1)
- Calm1 (calmodulin 1)
- Chrm2 (cholinergic receptor, muscarinic 2)
- Dlg1 (discs large MAGUK scaffold protein 1)
- Fxyd2 (FXYD domain-containing ion transport regulator 2)
- Hcn4 (hyperpolarization activated cyclic nucleotide-gated potassium channel 4)
- Itpr1 (inositol 1,4,5-trisphosphate receptor, type 1)
- Kcna5 (potassium voltage-gated channel subfamily A member 5)
- Kcnd3 (potassium voltage-gated channel subfamily D member 3)
- Kcne1 (potassium voltage-gated channel subfamily E regulatory subunit 1)
- Kcne2 (potassium voltage-gated channel subfamily E regulatory subunit 2)
- Kcnh2 (potassium voltage-gated channel subfamily H member 2)
- Kcnip2 (potassium voltage-gated channel interacting protein 2)
- Kcnj11 (potassium inwardly-rectifying channel, subfamily J, member 11)
- Kcnj2 (potassium inwardly-rectifying channel, subfamily J, member 2)
- Kcnj3 (potassium inwardly-rectifying channel, subfamily J, member 3)
- Kcnj4 (potassium inwardly-rectifying channel, subfamily J, member 4)
- Kcnj5 (potassium inwardly-rectifying channel, subfamily J, member 5)
- Kcnj8 (potassium inwardly-rectifying channel, subfamily J, member 8)
- Kcnk1 (potassium two pore domain channel subfamily K member 1)
- Kcnq1 (potassium voltage-gated channel subfamily Q member 1)
- Mylk (myosin light chain kinase)
- Plcb1 (phospholipase C beta 1)
- Pln (phospholamban)
- Prkaca (protein kinase cAMP-activated catalytic subunit alpha)
- Prkar1a (protein kinase cAMP-dependent type I regulatory subunit alpha)
- Ryr2 (ryanodine receptor 2)
- Scn5a (sodium voltage-gated channel alpha subunit 5)
- Slc8a1 (solute carrier family 8 member A1)
- Snta1 (syntrophin, alpha 1)
- Sntb1 (syntrophin, beta 1)
- Sntb2 (syntrophin, beta 2)
- Tnnc1 (troponin C1, slow skeletal and cardiac type)
- Tnnc2 (troponin C2, fast skeletal type)
- Tnni1 (troponin I1, slow skeletal type)
- Tnni2 (troponin I2, fast skeletal type)
- Tnni3 (troponin I3, cardiac type)
- Tnnt1 (troponin T1, slow skeletal type)
- Tnnt2 (troponin T2, cardiac type)
- Tnnt3 (troponin T3, fast skeletal type)
- Tpm1 (tropomyosin 1)
- Tpm2 (tropomyosin 2)
